Organism: Homo sapiens
Source: miEAA, miRTarBase mature

microRNAs (8):
hsa-miR-148a-3p hsa-miR-148b-3p hsa-miR-152-3p hsa-miR-192-5p hsa-miR-215-5p hsa-miR-323a-5p hsa-miR-483-5p hsa-miR-9-5p

microRNA set: ALCAM
